Organism: Oryza sativa
Source: Plant Cell Marker DataBase
Tissue: shoot system meristem

Markers, experimental evidence (1):
- LOC_Os02g57190: PMID 17289016

Cell type: epidermal cell, shoot system meristem
Plant Ontology: PO:0004013
